GO Biological Process Annotations
Organism: Homo sapiens
Source: Harmonizome
curated annotations of genes with biological processes

CCNK, PRKN, VAPA (negative regulation by host of viral genome replication; A process in which a host organism stops, prevents or reduces the frequency, rate or extent of viral genome replication. (Gene Ontology, GO_0044828))
CCL5, CXCL13, PIEZO1, PODXL (positive regulation of cell-cell adhesion mediated by integrin; Any process that activates or increases the frequency, rate, or extent of cell-cell adhesion mediated by integrin. (Gene Ontology, GO_0033634))
KCNJ1 (regulation of g-protein activated inward rectifier potassium channel activity; Any process that modulates the frequency, rate or extent of G-protein activated inward rectifier potassium channel activity. (Gene Ontology, GO_1900128))
BPIFA1, LTF (negative regulation of single-species biofilm formation; Any process that stops, prevents or reduces the frequency, rate or extent of single-species biofilm formation. (Gene Ontology, GO_1900191))
FOXP3 (positive regulation of peripheral t cell tolerance induction; Any process that activates or increases the frequency, rate, or extent of peripheral T cell tolerance induction. (Gene Ontology, GO_0002851))
ATP2B4 (negative regulation of cellular amino acid biosynthetic process; Any process that stops, prevents or reduces the frequency, rate or extent of cellular amino acid biosynthetic process. (Gene Ontology, GO_2000283))
PARK7 (negative regulation of trail-activated apoptotic signaling pathway; Any process that stops, prevents or reduces the frequency, rate or extent of TRAIL-activated apoptotic signaling pathway. (Gene Ontology, GO_1903122))
NKX2-5, S100A1 (positive regulation of voltage-gated calcium channel activity; Any process that activates or increases the frequency, rate or extent of voltage-gated calcium channel activity. (Gene Ontology, GO_1901387))
DRD2, DRD4, ASPNAT, RAB3B (positive regulation of catecholamine uptake involved in synaptic transmission; Any process that activates, maintains or increases the frequency, rate or extent of the directed movement of catecholamine neurotransmitters into a neuron or glial cell. (Gene Ontology, GO_0051944))
ATP2B4, DMD, SNTA1 (negative regulation of peptidyl-cysteine s-nitrosylation; Any process that stops, prevents or reduces the frequency, rate or extent of peptidyl-cysteine S-nitrosylation. (Gene Ontology, GO_1902083))
IFNG, STAT1 (negative regulation of metanephric nephron tubule epithelial cell differentiation; Any process that decreases the frequency, rate or extent of metanephric nephron tubule epithelial cell differentiation. (Gene Ontology, GO_0072308))
BAG4 (negative regulation of phosphatidylinositol-3,4,5-trisphosphate 5-phosphatase activity; Any process that stops, prevents or reduces the frequency, rate or extent of phosphatidylinositol-3,4,5-trisphosphate 5-phosphatase activity. (Gene Ontology, GO_2001145))
CD226, CRTAM, IL12A, IL12B, PVR, NECTIN2 (positive regulation of natural killer cell mediated immune response to tumor cell; Any process that activates or increases the frequency, rate, or extent of natural killer cell mediated immune response to a tumor cell. (Gene Ontology, GO_0002857))
CD24 (chemokine receptor transport within lipid bilayer; The directed movement of a chemokine receptor within a lipid bilayer. (Gene Ontology, GO_0033606))
KIRREL3, NFIB (principal sensory nucleus of trigeminal nerve development; The process whose specific outcome is the progression of the pontine nucleus over time, from its formation to the mature structure. (Gene Ontology, GO_0021740))
B3GNT6 (o-glycan processing, core 3; The stepwise addition of carbohydrate or carbohydrate derivative residues to the initially added O-linked residue (usually GalNAc) to form the core 3 O-glycan structure, GlcNAc-beta-(1->3)-GalNAc. (Gene Ontology, GO_0016269))
ADA, TNFRSF13C, TNFSF13, TNFSF13B (positive regulation of germinal center formation; Any process that activates or increases the frequency, rate, or extent of germinal center formation. (Gene Ontology, GO_0002636))
BCL11B, LEF1, LIG4, PRKDC, TCF7 (somatic diversification of t cell receptor genes; The somatic process that results in the generation of sequence diversity of T cell receptor genes. (Gene Ontology, GO_0002568))
CD34 (negative regulation of cellular response to heat; Any process that stops, prevents or reduces the frequency, rate or extent of cellular response to heat. (Gene Ontology, GO_1900035))
BMP4 (mesenchymal cell proliferation involved in ureter development; The multiplication or reproduction of cells, resulting in the expansion of a mesenchymal cell population of the ureter, that contributes to ureter development. (Gene Ontology, GO_0072198))
CLN3, SLC66A1, SLC11A1, SLC7A1, SLC7A2, SLC7A3 (arginine transport; The directed movement of arginine, 2-amino-5-guanidinopentanoic acid, into, out of or within a cell, or between cells, by means of some agent such as a transporter or pore. (Gene Ontology, GO_0015809))
ASXL1, PLIN5, TWIST1 (negative regulation of peroxisome proliferator activated receptor signaling pathway; Any process that stops, prevents, or reduces the frequency, rate or extent of the peroxisome proliferator activated receptor signaling pathway. (Gene Ontology, GO_0035359))
NOS1, RYR2, SLC8A1, SLC9A1 (positive regulation of the force of heart contraction; Any process that increases the force of heart muscle contraction. (Gene Ontology, GO_0098735))
LEMD3 (blood vessel endothelial cell migration involved in intussusceptive angiogenesis; The orderly movement of endothelial cells into the extracellular matrix in order to form new blood vessels during intussusceptive angiogenesis. (Gene Ontology, GO_0002044))
IRX1, IRX2 (proximal/distal pattern formation involved in metanephric nephron development; The regionalization process in which specific areas of cell differentiation are determined along a proximal/distal axis of a nephron in the metanephros. The proximal/distal axis is defined by a line that runs from the center of the kidney (proximal end) outward (distal end). (Gene Ontology, GO_0072272))
LRP6 (regulation of planar cell polarity pathway involved in ventricular septum morphogenesis; Any process that modulates the frequency, rate or extent of planar cell polarity pathway involved in ventricular septum morphogenesis. (Gene Ontology, GO_2000148))
LTA, TNF (positive regulation of chronic inflammatory response to antigenic stimulus; Any process that activates or increases the frequency, rate, or extent of a chronic inflammatory response to an antigenic stimulus. (Gene Ontology, GO_0002876))
LILRB1, LYN (fc receptor mediated inhibitory signaling pathway; A series of molecular signals generated as a consequence of the binding of the Fc portion of an immunoglobulin by an Fc receptor capable of inhibiting an immune effector process contributing to an immune response. The Fc portion of an immunoglobulin is its C-terminal constant region. (Gene Ontology, GO_0002774))
SCP2 (positive regulation of intracellular cholesterol transport; Any process that activates or increases the frequency, rate or extent of the directed movement of cholesterol within cells. (Gene Ontology, GO_0032385))
CLCN2 (cell differentiation involved in salivary gland development; The process in which a relatively unspecialized cell acquires specialized structural and/or functional features that characterize the cells of the salivary gland. (Gene Ontology, GO_0060689))
